Organism: Mus musculus
Source: Enrichr library GeneSigDB
Set type: gene signatures transcribed from tables of published papers
Resource: https://pubmed.ncbi.nlm.nih.gov/22110038/

Genes (410):
Tnrc6b, Sec14l4, Ifna2, Filip1l, Aaas, Lilrb4a, Lrrk1, Slc10a3, Prss8, Mbnl1, Adam6b, Mapt, Il13ra1, Elovl6, Mprip, Srxn1, Cox8b, Tmem50a, Cd36, Pum1, App, Qki, Knop1, Mdm2, Mbtps1,
Cstb, Pitpnm1, Eef1akmt1, Arrb2, RP23-169M4.3, Armc8, Mrpl19, Elf2, Fbxw11, Adam17, Mapkapk5, Vasp, Slc20a1, Marf1, Crk, Napg, Mmd2, Otud7b, Cxxc4, Kif21a, Wnk1, Ctss, Ndrg1, Pgd, Tnrc6a,
Stk4, Pter, Ly86, Uba7, Eif4ebp2, Trio, Rag2, Top1mt, Siah2, Reep3, Nedd9, Clca1, Xbp1, Gtpbp8, Cpeb1, Dct, Ppat, Tgtp2, Zfp740, Crim1, Rhbdf1, Grk2, Sh3bgrl3, Cfh, Mia2,
Dgat2, Slc44a2, Dag1, Pnisr, Parp12, Riok3, Nfkbia, Zc3h4, Cyp2a5, Smpx, Lgals3, Slc4a1, Rapgef4, BC026585, RP23-346N8.2, Stx16, RP23-381B19.2, Cdk6, Zdhhc14, Igtp, Katnip, Ms4a6b, Abcb4, Snca, Lrmda,
Parp10, Tmem184b, Spaca3, Lcp1, Pcdhga11, AC152164.1, Cphx1, Prdx3, Esrrb, Sema3f, Lgals3bp, Gcc2, Arhgap30, Capg, Tor1b, Tnfrsf1b, Pofut4, Myh4, Trim28, Tmsb4x, H2-L, Brd4, Myl1, Adsl, Galnt1,
Akna, Wdr1, Ifit2, Fasn, Nedd4, Pgap6, Tnfaip3, Washc4, Smoc2, Prelp, Camk1d, Rgs16, Me1, Tln1, Cyth4, Cpd, AC123606.1, Herpud2, Ptpre, Map4k3, C1qa, Cyp2c39, Fgf1, Nkg7, Ckmt2,
Fcgr3, Lmtk2, Dnm3, Haus8, Magi3, Dock2, AC152164.3, Adcy7, Sln, Fads1, Atp7a, H2-Aa, Clasp1, Sod2, Hjurp, Afg1l, Plpp3, Pla2g7, Caln1, Mycbp2, Cd2bp2, Parp4, Cyp3a13, Rnf215, Sgms1,
Tbcel, C8b, Tax1bp1, Masp1, Gstm3, Tpra1, Vnn3, Ube2e2, Enho, Pde7b, Pvalb, Eif3a, Adar, Myh1, Trim30a, Emp3, Atp1b1, Tbc1d2b, Cdkn1a, Heatr5b, Gsk3b, Eif4g3, Crebbp, Itsn1, Stk17b,
Sorl1, Cyba, Strn3, Slc25a17, Errfi1, Nrip2, Wasf2, Tnfaip8, Esr1, Tap1, H2-Eb1, Elavl1, Ddhd2, Hsbp1, Slc22a7, Ptger4, Tmem106a, Lpin1, Cd163, Sost, Dhx30, C1qc, Axl, C3ar1, Plscr1,
AC130277.1, Gna13, Cct2, Sqstm1, Srsf11, Fnbp1, Arfgef2, Ctnnd1, Ywhaz, Nono, Eif4e3, Med15, Usp40, Mkrn1, Pold4, Tmem234, Fam220a, Tnnc2, Arhgef12, Taf8, Atp6v0a2, Supt20, Tnip1, Get3, AC137525.2,
Pip5k1b, C9orf72, Irf2bp2, Brd1, Tspan33, ADSS, Gm2026, Tbk1, Alkbh8, Tpm4, Prpf38b, Trim24, Srgn, Ccser2, Rock2, Iqgap1, Sptbn1, Laptm5, Alcam, Csnk2a1, Tgfb1, Lmbrd1, Cap1, Coro1b, Slco1a1,
Il6ra, Klk1b4, Luc7l2, Scd1, Fmo1, AC152453.2, Clk2, Inpp5k, Tpr, Abcc4, Ccl5, Rab3il1, BC089597, Zkscan3, Lyz2, Jpt2, Defb11, Tcf19, Fcer1g, Bmi1, AL607072.1, Oasl2, Sprr2h, Sowahc, Tnfaip8l1,
Cox7a1, Cmya5, Psmb9, Pde9a, Khnyn, Akap8, Homer2, Coro1a, Tnfrsf19, Cxcl16, Mllt6, Plek, Endog, Pde4b, Picalm, CT030634.44, Il2rg, Tmem243, Stk35, Dnmbp, Cfl1, Gnb1, Ap1ar, Tnni2, Cd53,
Lpin2, Cxcr6, Pdia4, Tlr1, Setdb1, Sult1c1, Hamp, Entpd5, Gatm, Bfar, Slc39a4, Cd44, Slc51b, Gimap8, Spi1, Cacng7, Ifi30, Kif5b, Ap3m1, Elapor1, Mb, AC117678.2, Ttn, Mylpf, Scaf8,
Ankrd11, Trmt1l, Ostf1, 1700003E16Rik, Itga4, Sh3glb1, Zmat3, Cyrib, Tpm2, D030056L22Rik, Cgnl1, Bmyc, Emc4, Sptan1, Lamc1, Ikbkg, Apex2, Fermt3, Pdyn, Ap1s2, Eid1, Tex2, Znrf1, Rps6ka1, Mafg,
Slc25a36, Ywhag, Rac2, Lad1, Arhgap17, H2-Ab1, Nadk, Ptprc, Cds2, S100pbp, Plgrkt, Bcl6, Rasgrf1, Ptp4a3, Msn, Nfkbib, Tti1, C1qb, Stat1, Serpina11, Hltf, Ttc7b, Nectin2, Flcn, Casp12,
Creg1, AL627104.1, Dusp11, B2m, Ccn1, Rcsd1, Snhg11, Stk24, Ide, Rcor1

Gene list: 18285497-tableS1
Study: PMID:18285497
